# positive regulation of bone resorption

Organism: Mus musculus
Source: Gene Ontology annotations
Aspect: biological process
Evidence codes: IBA biological aspect of ancestor; IDA direct assay; IEA electronic annotation; IGI genetic interaction; IMP mutant phenotype; ISO sequence orthology

Any process that activates or increases the frequency, rate or extent of bone resorption.

Genes annotated directly (21):
- Fcgr4 (Fc receptor, IgG, low affinity IV): involved in, IMP PMID:25824719
- Ltbp3 (latent transforming growth factor beta binding protein 3): acts upstream of or within, IMP PMID:15878314
- Rufy4 (RUN and FYVE domain containing 4): involved in, IMP PMID:38744829
- Plekhm1 (pleckstrin homology and RUN domain containing M1): involved in, IMP PMID:27777970
- Itgb3 (integrin beta 3): involved in, ISO; IEA
- Itgb1 (integrin beta 1 (fibronectin receptor beta)): involved in, IGI with UniProtKB:Q91YD5 PMID:16995821
- Mc4r (melanocortin 4 receptor): involved in, IMP PMID:16614075; IEA; ISO
- Oscar (osteoclast associated receptor): acts upstream of or within, IMP PMID:11805147
- Tnfrsf11a (tumor necrosis factor receptor superfamily, member 11a, NFKB activator): acts upstream of or within, IMP PMID:11805147 | involved in, IBA
- Tmem64 (transmembrane protein 64): acts upstream of or within, IMP PMID:23395171 | involved in, IBA
- Idua (iduronidase, alpha-L): acts upstream of or within, IMP PMID:19834056
- Dcstamp (dendrocyte expressed seven transmembrane protein): involved in, IMP PMID:16061724; IMP PMID:16937266; IMP PMID:17164993
- Ca2 (carbonic anhydrase 2): involved in, ISO; IEA
- Dlk1 (delta like non-canonical Notch ligand 1): acts upstream of or within, IMP PMID:21308776 | involved in, ISO (positively regulates bone resorption); IEA
- Prkca (protein kinase C, alpha): involved in, IMP (occurs in osteoclast) PMID:16014375
- Tnfsf11 (tumor necrosis factor (ligand) superfamily, member 11): involved in, ISO; IEA
- Syk (spleen tyrosine kinase): involved in, IMP PMID:17353363
- Fshb (follicle stimulating hormone beta): acts upstream of or within, IMP PMID:16630814
- Lrp6 (low density lipoprotein receptor-related protein 6): acts upstream of or within, IMP PMID:18505367
- Def8 (differentially expressed in FDCP 8): involved in, IMP PMID:27777970
- Adam8 (a disintegrin and metallopeptidase domain 8): involved in, IDA PMID:11341326; IMP PMID:20683884

Genes annotated directly: involved in, ISO (5):
- Ptger4 (prostaglandin E receptor 4 (subtype EP4))
- Src (src proto-oncogene, non-receptor tyrosine kinase)
- Egfr (epidermal growth factor receptor)
- Spp1 (secreted phosphoprotein 1)
- Ahsg (alpha-2-HS-glycoprotein)

Identifier: GO:0045780
Synonyms: up regulation of bone resorption; up-regulation of bone resorption; upregulation of bone resorption
Parent terms: is a regulation of bone resorption; is a positive regulation of multicellular organismal process
Regulates: positively regulates bone resorption
